finger
Homo sapiens, Harmonizome dataset GeneRIF Biological Term Annotations

Any of the five terminating members of the hand, a digit of the forelimb. (BRENDA Tissue and Enzyme Source Ontology, BTO_0004669)

Set type: biological term
Association: gene-biological term associations from literature-supported statements describing functions of genes
Measurement: association by literature curation

Genes (279):
ABRAXAS2, AICDA, AIRE, AKT1, ALOX5, APLF, AR, ARIH2, ASH2L, ATP6AP2, BARD1, BCL2L1, BCL9, BCL9L, BCOR, BMI1, BMP4, BPTF, BRAF, BRCA1, BRCA2, BRD1, CBFA2T3, CBL, CBLL2,
CD1D, CDKN1A, CDKN1B, CHD4, CHRM1, CHURC1, CIZ1, CNBP, CNOT4, COX4I2, CREBBP, CRMP1, CSF2, CSNK2B, CXXC1, DCLRE1A, DEPDC1, DLX5, DNMT1, DPF2, DPF3, EDIL3, EEA1, EGFR, EGLN1,
EGR1, EIF4E2, EIF5, EPCAM, ESR1, FAM170A, FBXO32, FHL2, FHL3, FIZ1, FOXJ3, FOXO1, FUS, GATA1, GATA2, GFI1B, GIGYF2, GLI1, GLI2, GTF2E1, H1-5, H2BC21, H3C14, HDAC6, HIC1,
HIF1A, HINFP, HRG, HTR1A, IKBKB, IKBKG, ING1, ING5, IRF3, IRF7, JAK2, JAZF1, KAT6A, KAT6B, KAT7, KCNH2, KDM5A, KDM5C, KLF4, KLF5, KLF6, KMT2A, KMT2B, KMT2C, KMT2D,
KPNA2, KPNB1, L3MBTL2, LYN, MAGEA3, MAGED1, MAP3K14, MAZ, MBNL1, MBNL2, MDM2, MDM4, MECOM, MIR128-2, MIR200B, MMP10, MYC, NEIL1, NEIL2, NEWENTRY, NFKB1, NONO, NOTCH1, NR3C1, OGDH,
OVOL1, OVOL2, OVOL3, PARP1, PATZ1, PCNA, PHF1, PHF11, PHF20, PHF6, PHF8, PIAS1, PJA1, PKM, POLA1, POLH, POLI, PRDM16, PRKN, PTPA, PYGO2, RAD18, RAN, RAP1GAP, RASA3,
RBBP6, RBCK1, RCHY1, RELA, REN, RET, RFPL4A, RIGI, RNF11, RNF114, RNF125, RNF126, RNF14, RNF149, RNF168, RNF180, RNF2, RNF20, RNF25, RNF40, RNF7, RNF8, ROR2, RPL11, RPL5,
RPS6KB1, SF1, SFN, SFPQ, SHH, SIAH1, SIAH2, SLC6A4, SMARCA4, SNAI1, SNAPC3, SNRNP48, SOCS1, SOX17, SP1, SPI1, SQLE, SREK1, SREK1IP1, SUMO1, TAB2, TAB3, TET1, THAP1, THAP5,
TIMP1, TNF, TNFAIP3, TNFSF11, TP53, TRAF6, TRIM21, TRIM25, TRIM27, TRIM28, TRIM3, TRIM62, TRIM63, TRPV3, TSHZ1, UBC, UBE2D2, UBE2N, UBE2V2, UHRF1, UHRF2, USP15, VAMP7, VCP, VDR,
VEGFA, WRNIP1, WT1, YBX1, YY1, ZAR1L, ZBTB16, ZBTB32, ZBTB33, ZBTB35, ZBTB38, ZCRB1, ZEB1, ZEB2, ZFAND2B, ZFAT, ZFHX3, ZFP36, ZFP36L1, ZFP91, ZFPM1, ZFPM2, ZFX, ZFYVE9, ZIC1,
ZIC3, ZIC4, ZKSCAN4, ZMYND8, ZNF12, ZNF133, ZNF141, ZNF175, ZNF202, ZNF217, ZNF224, ZNF24, ZNF263, ZNF266, ZNF267, ZNF284, ZNF335, ZNF350, ZNF436, ZNF462, ZNF468, ZNF492, ZNF521, ZNF593, ZNF675,
ZNF692, ZNF746, ZNF93, ZNHIT2
